GO term: 24S-hydroxycholesterol 7-alpha-hydroxylase activity
Species: Macaca mulatta
Database: Gene Ontology annotations
Description: Catalysis of the reaction: (24S)-hydroxycholesterol + O2 + reduced [NADPH-hemoprotein reductase] = (24S)-7alpha-dihydroxycholesterol + H+ + H2O + oxidized [NADPH-hemoprotein reductase].
Identifier: GO:0033782
Parent terms: is a steroid 7-alpha-hydroxylase activity; is a oxidoreductase activity, acting on paired donors, with incorporation or reduction of molecular oxygen, reduced flavin or flavoprotein as one donor, and incorporation of one atom of oxygen
Aspect: molecular function
Evidence codes: IEA electronic annotation

Genes annotated directly (1):
- CYP39A1 (cytochrome P450 family 39 subfamily A member 1): enables, IEA
